Transcription factor: BACH1 (BTB domain and CNC homolog 1)
Species: Homo sapiens
Database: ChEA3 tissue library, osteoblast
Content: genes co-expressed with the factor in samples of this tissue

Co-expressed genes (300):
MIB1, USP34, HMBOX1, FRS2, MED13, GNRHR, DENND1B, USP9X, BIRC6, DMXL1, ERCC6L2, THADA, SHPRH, MGA, OSBPL8, SNX13, SETX, RANBP2, KDM5A, DNAJC13, BLTP1, SKIC3, RLIM, VCPIP1, ATG2B,
BRWD1, TBC1D12, SLFN5, HECTD1, CSNK1G3, WDR7, ZBED6, TET2, TMX2P1, VPS50, SLC4A7, SLC39A9, NBAS, ANKIB1, PTPN14, ZNF484, CAND1, ATAD2B, RP11-274B21.1, ATMIN, COP1, ZNF417, HAPSTR1, ZBTB41, MACF1,
TRPM7, ZNF148, GDAP2, ATL3, ARFGEF2, ZNF805, RICTOR, GAN, SMG1, TANGO6, AC092881.1, TAS2R31, RP11-113D6.10, SLC30A7, UBE4A, HSPD1P11, WASHC4, ZNF776, HERC1, ZNF221, ACAP2, TRAPPC8, RNF169, ANKRD36C, CEP350,
ZSCAN31, ZNF772, INVS, TAOK1, DST, AKAP9, ZNF638, KIAA0825, INO80D, ZYG11B, DSE, ATF2, VPS13C, CPLANE1, SPG11, CSNK1A1, ZMYM4, GAPVD1, ANKRD36, UBR5, UBR2, TIGD1, FER, RO60, CCDC171,
LRBA, ZNF407, DOP1A, KMT2C, ZNF644, STXBP5, CCDC7, REST, HIPK3, EXOC4, TBL1XR1, VPS13D, CYP20A1, ATM, SNX30, TULP4, N4BP2, RP11-484L7.2, GCSAML, RP11-792A8.3, IARS1, TDRD3, DPY19L1P2, TTC34, MIER1,
CDH11, TTN, ANKRD36B, AC000367.1, CFL1P3, CSPG4P11, PTAR1, ZNF708, NOTCH2, ZZZ3, WDFY3, FAM151B, RP11-428G5.7, DENND4C, ZNF800, ARHGAP12, TECRL, VPS8, PHF20L1, EML4, RIMKLBP2, TRIM33, DUTP7, DYNC2H1, ADGB,
KIDINS220, MYO9A, FBXL4, RB1CC1, SMG1P1, CATSPERT, KLHL11, CCDC144CP, SMG1P3, CHD9, OR7E13P, RALGAPA1, RGPD8, ECPAS, PIKFYVE, ZXDA, JMJD1C, GXYLT2, SUMO2P14, BNIP2, FOXP1, RALGAPA1P1, LIFR, MBNL1, DMXL2,
ACACA, PTEN, SMG1P4, CLASP2, CDK13, ZSCAN20, ZNF717, MYO1E, RASAL2, LRIG2, PTPN4, SBNO1, TNKS2, RAP2A, RAB3GAP2, BBS9, ZXDB, BMS1P2, TRIM13, TRIP12, VPS13B, ZSCAN23, ZNF652, BRD10, B3GAT1,
OR7E2P, TCP11L2, UHRF2P1, USP45, DDHD1, PARGP1, TMEM33, TRPS1, RP11-317B17.4, RLF, ZBTB37, SLC25A51, ASCC3, APLF, USP24, ZNF624, ZNF252P, RP11-272L13.4, SNX2P2, ZNF587B, SLC35F5, ANKRD26, GPR22, PRDM5, MARCKSL1P1,
VNN3P, ZC3H11A, ARFGEF1, PIK3C2A, ALMS1, RPL18P10, NUFIP2, KANSL1L, LCOR, APOBEC4, ZFYVE9, PHB1P2, UBE3A, USP15, NEK10, DNAJC19P8, ACOX1, PARG, RP11-397P13.6, FAM204CP, ZNF81, TNKS, ZBTB20, PM20D1, HRNR,
EPC1, GGNBP1, BMS1P7, GPC6, CFAP97, SYDE2, PYGO1, PDZD8, TOGARAM1, TTC3, ASAH2B, SHOC1, RPL9P16, ZNF460, VWA8, RTL1, AP000769.1, RP11-666A8.11, RP13-461N9.2, JMY, UTRN, HLA-DPB2, TRAJ5, KRT8P46, RP11-289A15.1,
RP11-351O1.4, AC074375.1, ZNF836, RP3-453I5.2, RP11-631M6.3, ILF2P1, TAS2R9, RPS6KC1, BLID, MDN1, PCNAP1, GPATCH2, AC004076.9, KCNJ13, ATR, MBD5, BAZ2B, TPP2, H2AC20, TEX35, OPA1, RP11-578F21.1, TAS2R20, CHIC1, PAPOLG
